# parental behavior

Organism: Mus musculus
Source: Gene Ontology annotations
Aspect: biological process
Evidence codes: IDA direct assay; IMP mutant phenotype

A reproductive behavior in which a parent cares for and rears offspring.

Genes annotated directly (2):
- Gal (galanin and GMAP prepropeptide): acts upstream of or within, IDA PMID:24828191; IMP PMID:24828191
- Zfx (zinc finger protein X-linked): acts upstream of or within, IMP PMID:9187153

Further genes annotated to more specific terms (20):
- Avp (arginine vasopressin)
- Avpr1a (arginine vasopressin receptor 1A)
- Brinp1 (bone morphogenic protein/retinoic acid inducible neural specific 1)
- Crebrf (CREB3 regulatory factor)
- Crhbp (corticotropin releasing hormone binding protein)
- Dbh (dopamine beta hydroxylase)
- Drd1 (dopamine receptor D1)
- Fev (FEV transcription factor, ETS family member)
- Gnaq (guanine nucleotide binding protein, alpha q polypeptide)
- Hcn1 (hyperpolarization activated cyclic nucleotide gated potassium channel 1)
- Kalrn (kalirin, RhoGEF kinase)
- Mbd2 (methyl-CpG binding domain protein 2)
- Npas1 (neuronal PAS domain protein 1)
- Npas3 (neuronal PAS domain protein 3)
- Nr3c1 (nuclear receptor subfamily 3, group C, member 1)
- Oprk1 (opioid receptor, kappa 1)
- Oxt (oxytocin)
- Oxtr (oxytocin receptor)
- Prl (prolactin)
- Pten (phosphatase and tensin homolog)

Identifier: GO:0060746
Parent terms: is a reproductive behavior
Child terms with annotated genes: maternal behavior (20)
